L-ornithine biosynthetic process
Candida albicans SC5314, Gene Ontology annotations

The chemical reactions and pathways resulting in the formation of ornithine, an amino acid only rarely found in proteins, but which is important in living organisms as an intermediate in the reactions of the urea cycle and in arginine biosynthesis.

Identifier: GO:0006592
Synonyms: ornithine anabolism; ornithine biosynthesis; ornithine formation; ornithine synthesis
Parent terms: is a ornithine metabolic process; is a amino acid biosynthetic process; is a non-proteinogenic amino acid biosynthetic process
Aspect: biological process
Evidence codes: IBA biological aspect of ancestor; IEA electronic annotation

Genes annotated directly (3):
- ARG2 (acetyl-CoA:L-glutamate N-acetyltransferase): involved in, IBA
- ECM42 (glutamate N-acetyltransferase): involved in, IBA
- ARG8 (acetylornithine transaminase): acts upstream of or within, IEA
